Gene set: Cetirizine
Species: Homo sapiens
Database: Harmonizome dataset CTD Gene-Chemical Interactions
Description: A member of the class of piperazines that is piperazine in which the hydrogens attached to nitrogen are replaced by a (4-chlorophenyl)(phenyl)methyl and a 2-(carboxymethoxy)ethyl group respectively. (Chemical Entities of Biological Interest Ontology, CHEBI_3561)
Link: http://ctdbase.org/detail.go?type=chem&acc=D017332
Set type: chemical
Association: gene-chemical associations by manual literature curation
Measurement: association by literature curation

Genes (12):
ABCB1, ALOX5, APOE, CCL23, CKM, CXCL1, CXCL8, CYP3A4, HEXB, HRH1, IL4, IL5
